Organism: Homo sapiens
Source: DrugCentral

Targets (8):
- ADRA2B (adrenoceptor alpha 2B): agonist; pEC50 5.926; gpcr
- ADRA2C (adrenoceptor alpha 2C): agonist; pEC50 5.68; gpcr
- ADRA2A (adrenoceptor alpha 2A): agonist; mechanism of action; pEC50 7.164; gpcr
- HTR2A (5-hydroxytryptamine receptor 2A): pKi 6.065; gpcr
- HTR2C (5-hydroxytryptamine receptor 2C): pKi 6.119; gpcr
- ADRA1D (adrenoceptor alpha 1D): pKi 6.263; gpcr
- NISCH (nischarin): pKi 7.72; membrane receptor
- HTR2B (5-hydroxytryptamine receptor 2B): pKi 5.875; gpcr

Compound: guanfacine
